Organism: Homo sapiens
Source: miEAA, NPInter mature

microRNAs (5):
- hsa-miR-187-3p
- hsa-miR-190a-5p
- hsa-miR-190b-5p
- hsa-miR-361-3p
- hsa-miR-489-3p

microRNA set: RP11-156K13.1
